Organism: Homo sapiens
Source: Gene Ontology annotations
Aspect: biological process
Evidence codes: IBA biological aspect of ancestor; IC inferred by curator; IDA direct assay; IEA electronic annotation; IMP mutant phenotype; ISS sequence or structural similarity; NAS non-traceable author statement; TAS traceable author statement

Genes annotated directly (38):
- AAR2 (AAR2 splicing factor): involved in, ISS
- CD2BP2 (CD2 cytoplasmic tail binding protein 2): involved in, IDA PMID:15840814; NAS PMID:15840814; IBA
- CENATAC (centrosomal AT-AC splicing factor): involved in, NAS PMID:38484052
- DDX20 (DEAD-box helicase 20): involved in, TAS PMID:10601333
- DDX23 (DEAD-box helicase 23): involved in, NAS PMID:38484052
- EFTUD2 (elongation factor Tu GTP binding domain containing 2): involved in, NAS PMID:38484052
- LSM2 (LSM2 homolog, U6 small nuclear RNA and mRNA degradation associated): acts upstream of or within, IDA PMID:10523320 | involved in, NAS PMID:38484052
- LSM3 (LSM3 homolog, U6 small nuclear RNA and mRNA degradation associated): involved in, NAS PMID:38484052
- LSM4 (LSM4 homolog, U6 small nuclear RNA and mRNA degradation associated): involved in, NAS PMID:38484052
- LSM5 (LSM5 homolog, U6 small nuclear RNA and mRNA degradation associated): involved in, NAS PMID:38484052
- LSM6 (LSM6 homolog, U6 small nuclear RNA and mRNA degradation associated): involved in, NAS PMID:38484052
- LSM7 (LSM7 homolog, U6 small nuclear RNA and mRNA degradation associated): involved in, NAS PMID:38484052
- LSM8 (LSM8 homolog, U6 small nuclear RNA associated): involved in, NAS PMID:38484052
- PRP4K (pre-mRNA processing factor kinase PRP4K): involved in, IDA PMID:20118938
- PRPF19 (pre-mRNA processing factor 19): involved in, IDA PMID:20595234
- PRPF3 (pre-mRNA processing factor 3): involved in, IDA PMID:20595234; NAS PMID:38484052
- PRPF31 (pre-mRNA processing factor 31): acts upstream of or within, IDA PMID:11867543 | involved in, IMP PMID:15257298; IDA PMID:20118938; NAS PMID:38484052; IEA
- PRPF4 (pre-mRNA splicing tri-snRNP complex factor PRPF4): involved in, NAS PMID:38484052
- PRPF6 (pre-mRNA processing factor 6): involved in, IC PMID:10788320; IMP PMID:15257298; IDA PMID:20118938; NAS PMID:38484052; 1 more
- PRPF8 (pre-mRNA processing factor 8): involved in, IDA PMID:20595234; NAS PMID:38484052
- SART1 (spliceosome associated factor 1, recruiter of U4/U6.U5 tri-snRNP): involved in, NAS PMID:38484052
- SART3 (spliceosome associated factor 3, U4/U6 recycling protein): involved in, IDA PMID:12032085; IDA PMID:20595234; NAS PMID:38484052
- SNRNP200 (small nuclear ribonucleoprotein U5 subunit 200): involved in, NAS PMID:38484052
- SNRNP40 (small nuclear ribonucleoprotein U5 subunit 40): involved in, NAS PMID:38484052
- SNRPB (small nuclear ribonucleoprotein polypeptides B and B1): involved in, NAS PMID:38484052
- SNRPD1 (small nuclear ribonucleoprotein D1 polypeptide): involved in, NAS PMID:38484052
- SNRPD2 (small nuclear ribonucleoprotein D2 polypeptide): involved in, NAS PMID:38484052
- SNRPD3 (small nuclear ribonucleoprotein D3 polypeptide): involved in, NAS PMID:38484052
- SNRPE (small nuclear ribonucleoprotein polypeptide E): involved in, NAS PMID:38484052
- SNRPF (small nuclear ribonucleoprotein polypeptide F): involved in, NAS PMID:38484052
- SNRPG (small nuclear ribonucleoprotein polypeptide G): involved in, NAS PMID:38484052
- SNU13 (small nuclear ribonucleoprotein 13): involved in, NAS PMID:38484052
- SRSF10 (serine and arginine rich splicing factor 10): involved in, NAS PMID:11684676
- SRSF12 (serine and arginine rich splicing factor 12): involved in, NAS PMID:11684676
- TSSC4 (tumor suppressing subtransferable candidate 4): involved in, IMP PMID:34131137; IBA
- TXNL4B (thioredoxin like 4B): involved in, NAS PMID:38484052
- USP39 (ubiquitin specific peptidase 39): involved in, NAS PMID:38484052
- USP4 (ubiquitin specific peptidase 4): involved in, IMP PMID:20595234; IBA

Genes annotated directly: involved in, IEA (33):
LINC00265, ATP1A1-AS1, LOC107986528, LINC02580, LOC124903931, Homo sapiens (human) HSALNT0143440, LOC124903091, LOC105370088, Homo sapiens (human) HSALNT0290309, Homo sapiens (human) non-coding RNA, Homo sapiens (human) ncRNA, Homo sapiens (human) non-protein coding lnc-HM13-3:1, Homo sapiens (human) novel transcript, LOC124904972, LOC105378690, USP2-AS1, Homo sapiens (human) HSALNT0001802, Homo sapiens (human) HSALNT0290307, LOC124906134, LOC107986337, Homo sapiens (human) HSALNT0098818, LOC105375683, C1RL-AS1, LOC105370614, CYP1B1-AS1,
Homo sapiens (human) HSALNT0001803, LOC100132062, Homo sapiens (human) HSALNT0290304, LOC124902190, ENO1-AS1, Homo sapiens (human) HSALNT0290310, LOC105377596, Homo sapiens (human) HSALNT0290308

Complexes and other annotated entities (419):
- ATOH7: involved in, IEA
- DLGAP1 antisense RNA 3: involved in, IEA
- Homo sapiens: involved in, IEA
- HSALNT0001804: involved in, IEA
- HSALNT0003801: involved in, IEA
- HSALNT0004989: involved in, IEA
- HSALNT0005121: involved in, IEA
- HSALNT0006116: involved in, IEA
- HSALNT0008437: involved in, IEA
- HSALNT0008447: involved in, IEA
- HSALNT0009091: involved in, IEA
- HSALNT0009155: involved in, IEA
- HSALNT0010650: involved in, IEA
- HSALNT0010657: involved in, IEA
- HSALNT0011403: involved in, IEA
- HSALNT0013244: involved in, IEA
- HSALNT0013697: involved in, IEA
- HSALNT0015518: involved in, IEA
- HSALNT0016306: involved in, IEA
- HSALNT0016774: involved in, IEA
- HSALNT0016806: involved in, IEA
- HSALNT0017546: involved in, IEA
- HSALNT0017841: involved in, IEA
- HSALNT0018155: involved in, IEA
- HSALNT0018521: involved in, IEA
- HSALNT0019794: involved in, IEA
- HSALNT0019795: involved in, IEA
- HSALNT0022287: involved in, IEA
- HSALNT0022464: involved in, IEA
- HSALNT0024628: involved in, IEA
- HSALNT0024936: involved in, IEA
- HSALNT0025492: involved in, IEA
- HSALNT0026339: involved in, IEA
- HSALNT0030008: involved in, IEA
- HSALNT0030009: involved in, IEA
- HSALNT0030642: involved in, IEA
- HSALNT0030916: involved in, IEA
- HSALNT0031409: involved in, IEA
- HSALNT0031696: involved in, IEA
- HSALNT0031787: involved in, IEA
- HSALNT0031788: involved in, IEA
- HSALNT0031794: involved in, IEA
- HSALNT0032374: involved in, IEA
- HSALNT0032382: involved in, IEA
- HSALNT0034135: involved in, IEA
- HSALNT0039227: involved in, IEA
- HSALNT0039335: involved in, IEA
- HSALNT0041751: involved in, IEA
- HSALNT0041984: involved in, IEA
- HSALNT0043406: involved in, IEA
- HSALNT0043408: involved in, IEA
- HSALNT0043864: involved in, IEA
- HSALNT0045530: involved in, IEA
- HSALNT0046442: involved in, IEA
- HSALNT0050797: involved in, IEA
- HSALNT0051432: involved in, IEA
- HSALNT0051865: involved in, IEA
- HSALNT0051893: involved in, IEA
- HSALNT0052055: involved in, IEA
- HSALNT0053313: involved in, IEA
- HSALNT0053314: involved in, IEA
- HSALNT0055024: involved in, IEA
- HSALNT0055046: involved in, IEA
- HSALNT0055371: involved in, IEA
- HSALNT0055963: involved in, IEA
- HSALNT0056941: involved in, IEA
- HSALNT0057188: involved in, IEA
- HSALNT0057192: involved in, IEA
- HSALNT0059211: involved in, IEA
- HSALNT0060109: involved in, IEA
- HSALNT0060110: involved in, IEA
- HSALNT0060245: involved in, IEA
- HSALNT0060879: involved in, IEA
- HSALNT0061183: involved in, IEA
- HSALNT0062050: involved in, IEA
- HSALNT0062071: involved in, IEA
- HSALNT0063951: involved in, IEA
- HSALNT0064110: involved in, IEA
- HSALNT0064948: involved in, IEA
- HSALNT0066797: involved in, IEA
- HSALNT0067372: involved in, IEA
- HSALNT0070003: involved in, IEA
- HSALNT0070657: involved in, IEA
- HSALNT0071047: involved in, IEA
- HSALNT0072066: involved in, IEA
- HSALNT0073425: involved in, IEA
- HSALNT0073442: involved in, IEA
- HSALNT0073443: involved in, IEA
- HSALNT0073444: involved in, IEA
- HSALNT0073987: involved in, IEA
- HSALNT0074326: involved in, IEA
- HSALNT0075185: involved in, IEA
- HSALNT0078105: involved in, IEA
- HSALNT0078442: involved in, IEA
- HSALNT0078444: involved in, IEA
- HSALNT0080076: involved in, IEA
- HSALNT0082147: involved in, IEA
- HSALNT0082199: involved in, IEA
- HSALNT0084942: involved in, IEA
- HSALNT0085889: involved in, IEA
- HSALNT0085890: involved in, IEA
- HSALNT0085891: involved in, IEA
- HSALNT0086178: involved in, IEA
- HSALNT0086243: involved in, IEA
- HSALNT0086719: involved in, IEA
- HSALNT0087546: involved in, IEA
- HSALNT0089912: involved in, IEA
- HSALNT0090234: involved in, IEA
- HSALNT0091959: involved in, IEA
- HSALNT0092018: involved in, IEA
- HSALNT0094693: involved in, IEA
- HSALNT0094983: involved in, IEA
- HSALNT0094990: involved in, IEA
- HSALNT0095137: involved in, IEA
- HSALNT0095138: involved in, IEA
- HSALNT0096702: involved in, IEA
- HSALNT0097948: involved in, IEA
- HSALNT0098359: involved in, IEA
- HSALNT0098360: involved in, IEA
- HSALNT0098954: involved in, IEA
- HSALNT0098955: involved in, IEA
- HSALNT0101972: involved in, IEA
- HSALNT0102103: involved in, IEA
- HSALNT0102643: involved in, IEA
- HSALNT0103125: involved in, IEA
- HSALNT0104192: involved in, IEA
- HSALNT0105939: involved in, IEA
- HSALNT0105940: involved in, IEA
- HSALNT0108685: involved in, IEA
- HSALNT0109507: involved in, IEA
- HSALNT0110261: involved in, IEA
- HSALNT0110797: involved in, IEA
- HSALNT0111135: involved in, IEA
- HSALNT0111267: involved in, IEA
- HSALNT0111271: involved in, IEA
- HSALNT0111476: involved in, IEA
- HSALNT0111787: involved in, IEA
- HSALNT0112492: involved in, IEA
- HSALNT0112930: involved in, IEA
- HSALNT0115228: involved in, IEA
- HSALNT0115825: involved in, IEA
- HSALNT0116535: involved in, IEA
- HSALNT0116584: involved in, IEA
- HSALNT0116588: involved in, IEA
- HSALNT0121174: involved in, IEA
- HSALNT0121843: involved in, IEA
- HSALNT0122230: involved in, IEA
- HSALNT0122640: involved in, IEA
- HSALNT0122641: involved in, IEA
- HSALNT0122642: involved in, IEA
- HSALNT0123167: involved in, IEA
- HSALNT0123427: involved in, IEA
- HSALNT0123691: involved in, IEA
- HSALNT0123785: involved in, IEA
- HSALNT0123838: involved in, IEA
- HSALNT0124085: involved in, IEA
- HSALNT0124750: involved in, IEA
- HSALNT0125375: involved in, IEA
- HSALNT0126550: involved in, IEA
- HSALNT0128148: involved in, IEA
- HSALNT0129892: involved in, IEA
- HSALNT0130220: involved in, IEA
- HSALNT0134887: involved in, IEA
- HSALNT0135107: involved in, IEA
- HSALNT0135935: involved in, IEA
- HSALNT0136206: involved in, IEA
- HSALNT0136207: involved in, IEA
- HSALNT0137273: involved in, IEA
- HSALNT0138131: involved in, IEA
- HSALNT0138726: involved in, IEA
- HSALNT0140099: involved in, IEA
- HSALNT0140856: involved in, IEA
- HSALNT0140857: involved in, IEA
- HSALNT0140858: involved in, IEA
- HSALNT0141087: involved in, IEA
- HSALNT0141096: involved in, IEA
- HSALNT0141097: involved in, IEA
- HSALNT0141113: involved in, IEA
- HSALNT0141371: involved in, IEA
- HSALNT0141563: involved in, IEA
- HSALNT0143005: involved in, IEA
- HSALNT0143006: involved in, IEA
- HSALNT0143009: involved in, IEA
- HSALNT0143010: involved in, IEA
- HSALNT0143089: involved in, IEA
- HSALNT0143335: involved in, IEA
- HSALNT0144657: involved in, IEA
- HSALNT0146207: involved in, IEA
- HSALNT0146948: involved in, IEA
- HSALNT0146977: involved in, IEA
- HSALNT0150454: involved in, IEA
- HSALNT0150917: involved in, IEA
- HSALNT0151042: involved in, IEA
- HSALNT0152857: involved in, IEA
- HSALNT0152858: involved in, IEA
- HSALNT0152862: involved in, IEA
- HSALNT0152863: involved in, IEA
- HSALNT0153723: involved in, IEA
- HSALNT0153946: involved in, IEA
- HSALNT0154056: involved in, IEA
- HSALNT0158003: involved in, IEA
- HSALNT0159032: involved in, IEA
- HSALNT0159042: involved in, IEA
- HSALNT0159801: involved in, IEA
- HSALNT0159838: involved in, IEA
- HSALNT0160413: involved in, IEA
- HSALNT0160414: involved in, IEA
- HSALNT0160415: involved in, IEA
- HSALNT0161280: involved in, IEA
- HSALNT0163475: involved in, IEA
- HSALNT0165700: involved in, IEA
- HSALNT0166727: involved in, IEA
- HSALNT0167998: involved in, IEA
- HSALNT0168533: involved in, IEA
- HSALNT0174351: involved in, IEA
- HSALNT0175426: involved in, IEA
- HSALNT0175560: involved in, IEA
- HSALNT0175754: involved in, IEA
- HSALNT0175755: involved in, IEA
- HSALNT0175756: involved in, IEA
- HSALNT0175896: involved in, IEA
- HSALNT0176499: involved in, IEA
- HSALNT0177083: involved in, IEA
- HSALNT0177084: involved in, IEA
- HSALNT0177306: involved in, IEA
- HSALNT0177704: involved in, IEA
- HSALNT0180850: involved in, IEA
- HSALNT0182040: involved in, IEA
- HSALNT0185247: involved in, IEA
- HSALNT0185939: involved in, IEA
- HSALNT0186765: involved in, IEA
- HSALNT0187414: involved in, IEA
- HSALNT0187469: involved in, IEA
- HSALNT0187615: involved in, IEA
- HSALNT0188640: involved in, IEA
- HSALNT0188964: involved in, IEA
- HSALNT0190377: involved in, IEA
- HSALNT0190576: involved in, IEA
- HSALNT0193753: involved in, IEA
- HSALNT0193953: involved in, IEA
- HSALNT0193961: involved in, IEA
- HSALNT0197937: involved in, IEA
- HSALNT0199010: involved in, IEA
- HSALNT0200550: involved in, IEA
- HSALNT0204333: involved in, IEA
- HSALNT0205835: involved in, IEA
- HSALNT0208478: involved in, IEA
- HSALNT0208985: involved in, IEA
- HSALNT0208988: involved in, IEA
- HSALNT0209233: involved in, IEA
- HSALNT0209234: involved in, IEA
- HSALNT0210627: involved in, IEA
- HSALNT0210641: involved in, IEA
- HSALNT0211511: involved in, IEA
- HSALNT0212540: involved in, IEA
- HSALNT0212747: involved in, IEA
- HSALNT0214375: involved in, IEA
- HSALNT0214485: involved in, IEA
- HSALNT0219398: involved in, IEA
- HSALNT0221550: involved in, IEA
- HSALNT0221551: involved in, IEA
- HSALNT0221578: involved in, IEA
- HSALNT0221816: involved in, IEA
- HSALNT0221823: involved in, IEA
- HSALNT0221824: involved in, IEA
- HSALNT0221825: involved in, IEA
- HSALNT0222200: involved in, IEA
- HSALNT0223948: involved in, IEA
- HSALNT0225894: involved in, IEA
- HSALNT0227264: involved in, IEA
- HSALNT0229773: involved in, IEA
- HSALNT0229779: involved in, IEA
- HSALNT0231272: involved in, IEA
- HSALNT0231980: involved in, IEA
- HSALNT0232746: involved in, IEA
- HSALNT0232855: involved in, IEA
- HSALNT0239200: involved in, IEA
- HSALNT0239726: involved in, IEA
- HSALNT0241013: involved in, IEA
- HSALNT0241035: involved in, IEA
- HSALNT0243416: involved in, IEA
- HSALNT0245273: involved in, IEA
- HSALNT0248657: involved in, IEA
- HSALNT0250796: involved in, IEA
- HSALNT0251735: involved in, IEA
- HSALNT0252051: involved in, IEA
- HSALNT0252531: involved in, IEA
- HSALNT0253608: involved in, IEA
- HSALNT0254127: involved in, IEA
- HSALNT0254152: involved in, IEA
- HSALNT0254446: involved in, IEA
- HSALNT0258360: involved in, IEA
- HSALNT0258361: involved in, IEA
- HSALNT0258362: involved in, IEA
- HSALNT0258363: involved in, IEA
- HSALNT0259861: involved in, IEA
- HSALNT0259924: involved in, IEA
- HSALNT0262354: involved in, IEA
- HSALNT0264683: involved in, IEA
- HSALNT0264887: involved in, IEA
- HSALNT0267396: involved in, IEA
- HSALNT0268028: involved in, IEA
- HSALNT0268826: involved in, IEA
- HSALNT0269402: involved in, IEA
- HSALNT0272177: involved in, IEA
- HSALNT0273346: involved in, IEA
- HSALNT0273347: involved in, IEA
- HSALNT0277009: involved in, IEA
- HSALNT0280495: involved in, IEA
- HSALNT0280566: involved in, IEA
- HSALNT0282516: involved in, IEA
- HSALNT0282650: involved in, IEA
- HSALNT0283283: involved in, IEA
- HSALNT0283853: involved in, IEA
- HSALNT0284425: involved in, IEA
- HSALNT0284764: involved in, IEA
- HSALNT0284800: involved in, IEA
- HSALNT0284801: involved in, IEA
- HSALNT0285419: involved in, IEA
- HSALNT0285507: involved in, IEA
- HSALNT0285615: involved in, IEA
- HSALNT0286332: involved in, IEA
- HSALNT0286626: involved in, IEA
- HSALNT0287853: involved in, IEA
- HSALNT0291560: involved in, IEA
- HSALNT0291914: involved in, IEA
- HSALNT0291915: involved in, IEA
- HSALNT0291916: involved in, IEA
- HSALNT0291917: involved in, IEA
- HSALNT0291918: involved in, IEA
- HSALNT0294860: involved in, IEA
- HSALNT0296672: involved in, IEA
- HSALNT0296673: involved in, IEA
- HSALNT0305736: involved in, IEA
- HSALNT0307287: involved in, IEA
- HSALNT0308550: involved in, IEA
- HSALNT0313101: involved in, IEA
- HSALNT0313102: involved in, IEA
- HSALNT0324299: involved in, IEA
- HSALNT0329790: involved in, IEA
- HSALNT0339134: involved in, IEA
- HSALNT0346610: involved in, IEA
- HSALNT0365175: involved in, IEA
- HSALNT0381272: involved in, IEA
- HSALNT0381273: involved in, IEA
- HSALNT0381274: involved in, IEA
- HSALNT0381910: involved in, IEA
- HSALNT0386364: involved in, IEA
- HSALNT0389253: involved in, IEA
- HSALNT0389305: involved in, IEA
- HSALNT0389306: involved in, IEA
- HSALNT0390214: involved in, IEA
- HSALNT0405653: involved in, IEA
- HSALNT0405654: involved in, IEA
- HSALNT0405655: involved in, IEA
- HSALNT0405656: involved in, IEA
- HSALNT0405657: involved in, IEA
- HSALNT0407529: involved in, IEA
- HSALNT0407530: involved in, IEA
- HSALNT0407531: involved in, IEA
- long intergenic non-protein coding RNA 2584: involved in, IEA
- non-coding RNA: involved in, IEA
- non-protein coding lnc-ABCG5-4:1: involved in, IEA
- non-protein coding lnc-AKT2-2:1: involved in, IEA
- non-protein coding lnc-AMMECR1L-3:1: involved in, IEA
- non-protein coding lnc-AMMECR1L-3:2: involved in, IEA
- non-protein coding lnc-ANKRD30BL-3:3: involved in, IEA
- non-protein coding lnc-BARX2-3:1: involved in, IEA
- non-protein coding lnc-CCDC32-3:1: involved in, IEA
- non-protein coding lnc-CCDC87-1:1: involved in, IEA
- non-protein coding lnc-CEP57L1-3:1: involved in, IEA
- non-protein coding lnc-COX5B-2:3: involved in, IEA
- non-protein coding lnc-DPRX-2:1: involved in, IEA
- non-protein coding lnc-EED-4:1: involved in, IEA
- non-protein coding lnc-ERI1-11:9: involved in, IEA
- non-protein coding lnc-FAM84B-86:1: involved in, IEA
- non-protein coding lnc-HBEGF-2:11: involved in, IEA
- non-protein coding lnc-HBEGF-2:8: involved in, IEA
- non-protein coding lnc-HTR1D-1:1: involved in, IEA
- non-protein coding lnc-IDNK-3:2: involved in, IEA
- non-protein coding lnc-IDNK-3:4: involved in, IEA
- non-protein coding lnc-LRRTM1-14:1: involved in, IEA
- non-protein coding lnc-LYPD6-2:14: involved in, IEA
- non-protein coding lnc-LYPD6-2:8: involved in, IEA
- non-protein coding lnc-MAP10-6:1: involved in, IEA
- non-protein coding lnc-MAP10-6:2: involved in, IEA
- non-protein coding lnc-MARC1-3:1: involved in, IEA
- non-protein coding lnc-MARC1-3:2: involved in, IEA
- non-protein coding lnc-METTL14-3:11: involved in, IEA
- non-protein coding lnc-MLLT10-8:1: involved in, IEA
- non-protein coding lnc-MPP7-9:2: involved in, IEA
- non-protein coding lnc-MRPS14-1:3: involved in, IEA
- non-protein coding lnc-MRPS14-1:6: involved in, IEA
- non-protein coding lnc-NBN-2:1: involved in, IEA
- non-protein coding lnc-NDUFS5-4:1: involved in, IEA
- non-protein coding lnc-NINJ2-3:1: involved in, IEA
- non-protein coding lnc-PCSK1-1:2: involved in, IEA
- non-protein coding lnc-PLA2G1B-2:1: involved in, IEA
- non-protein coding lnc-PLA2G1B-2:3: involved in, IEA
- non-protein coding lnc-RPRML-1:4: involved in, IEA
- non-protein coding lnc-RPUSD4-1:1: involved in, IEA
- non-protein coding lnc-ST3GAL6-1:3: involved in, IEA
- non-protein coding lnc-ST3GAL6-1:4: involved in, IEA
- non-protein coding lnc-ST3GAL6-1:5: involved in, IEA
- non-protein coding lnc-TF-3:1: involved in, IEA
- non-protein coding lnc-ULBP3-3:1: involved in, IEA
- non-protein coding lnc-VMP1-8:1: involved in, IEA
- non-protein coding lnc-WNT10A-4:1: involved in, IEA
- non-protein coding lnc-WNT10A-4:3: involved in, IEA
- novel transcript: involved in, IEA
- novel transcript, antisense to ORAI1: involved in, IEA
- novel transcript, sense intronic to FBXO16: involved in, IEA
- PREDICTED lncRNA (TCONS_00003442): involved in, IEA
- PREDICTED lncRNA (TCONS_00019049): involved in, IEA
- U4 spliceosomal RNA: involved in, IEA
- U4atac/U6atac small nuclear ribonucleoprotein complex: involved in, NAS PMID:38484052
- U4atac/U6atac.U5 small nuclear ribonucleoprotein complex: involved in, NAS PMID:38484052
- U6: involved in, IEA
- U6 snRNA from Homo sapiens (PDB 8QXD, chain 6): involved in, IEA

GO term: spliceosomal tri-snRNP complex assembly
The formation of a tri-snRNP complex containing U4 and U6 (or U4atac and U6atac) snRNAs and U5 snRNAs and associated proteins. This includes reannealing of U4 and U6 (or U4atac and U6atac) snRNAs released from previous rounds of splicing to reform the U4/U6 snRNP (or U4atac/U6atac snRNP) as well as the subsequent association of the U5 snRNP with the U4/U6 snRNP (or U4atac/U6atac snRNP) to form a tri-snRNP that is ready to reassemble into another spliceosome complex.
Identifier: GO:0000244
Synonyms: assembly of spliceosomal tri-snRNP; spliceosomal tri-snRNP assembly
Parent terms: is a spliceosomal snRNP assembly
